Factor: HIF1A (hypoxia inducible factor 1 subunit alpha) (part 2 of 9)
Species: Homo sapiens
Database: GTRD 20.06
Method: at least one ChIP-seq meta-cluster of the factor in the promoter, -1000 to +100 bp from the transcription start site

Bound genes, continued:
AP000897.1, AP000911.1, AP000919.4, AP000936.1, AP000944.1, AP000997.2, AP001007.3, AP001021.2, AP001025.1, AP001033.2, AP001046.1, AP001062.2, AP001063.1, AP001085.1, AP001094.2, AP001107.2, AP001107.3, AP001107.5, AP001160.2, AP001160.3, AP001172.2, AP001178.1, AP001178.3, AP001189.5, AP001208.1,
AP001267.1, AP001267.2, AP001267.4, AP001269.4, AP001330.4, AP001341.1, AP001363.2, AP001372.1, AP001412.1, AP001432.1, AP001437.1, AP001453.1, AP001476.3, AP001486.2, AP001496.1, AP001596.1, AP001619.1, AP001625.2, AP001628.1, AP001922.6, AP001970.1, AP001972.2, AP001972.4, AP002008.1, AP002358.1,
AP002383.2, AP002478.2, AP002802.1, AP002893.1, AP003031.1, AP003064.1, AP003064.2, AP003068.1, AP003068.3, AP003071.1, AP003117.1, AP003119.1, AP003119.3, AP003174.1, AP003306.2, AP003392.4, AP003396.3, AP003419.2, AP003419.3, AP003471.1, AP003472.2, AP003555.1, AP003718.1, AP004609.1, AP004609.3,
AP005131.2, AP005131.7, AP005137.2, AP005205.1, AP005262.2, AP005264.1, AP005264.4, AP005329.2, AP005329.3, AP005432.1, AP005432.2, AP005436.1, AP005482.2, AP005482.3, AP006287.2, AP006295.1, AP006333.1, AP006333.2, AP006621.1, AP006621.4, AP006623.1, AP006748.1, AP007216.1, AP1AR, AP1B1,
AP1G1, AP1G2, AP1M1, AP1M2, AP1S1, AP1S2, AP1S3, AP2A1, AP2A2, AP2B1, AP2M1, AP2S1, AP3B1, AP3B2, AP3D1, AP3M1, AP3M2, AP3S1, AP3S2, AP4B1, AP4E1, AP4M1, AP4S1, AP5B1, AP5M1,
AP5S1, AP5Z1, APAF1, APBA1, APBA2, APBA3, APBB1, APBB1IP, APBB2, APBB3, APC, APC2, APCDD1L, APCDD1L-DT, APCS, APEH, APEX1, APEX2, APH1A, APH1B, API5, APIP, APLF, APLN, APLP1,
APLP2, APMAP, APOA1, APOA5, APOBEC3B, APOBEC3C, APOBEC3D, APOBEC3F, APOBEC3G, APOBEC3H, APOBR, APOD, APOE, APOF, APOL1, APOL2, APOL3, APOL6, APOLD1, APOM, APOO, APOOL, APP, APP-DT, APPBP2,
APPL1, APPL2, APRT, APTR, APTX, AQP1, AQP11, AQP3, AQP4, AQP4-AS1, AQP5, AQP5-AS1, AQP6, AQP7, AQR, AR, ARAF, ARAP1, ARAP2, ARAP3, ARB2A, ARC, ARCN1, AREG, AREL1,
ARF1, ARF3, ARF4, ARF5, ARF6, ARFGAP1, ARFGAP2, ARFGAP3, ARFGEF1, ARFGEF1-DT, ARFGEF2, ARFGEF3, ARFIP1, ARFIP2, ARFRP1, ARG1, ARG2, ARGLU1, ARHGAP1, ARHGAP10, ARHGAP11A, ARHGAP11B-DT, ARHGAP12, ARHGAP15, ARHGAP17,
ARHGAP18, ARHGAP19, ARHGAP19-SLIT1, ARHGAP20, ARHGAP21, ARHGAP22, ARHGAP23, ARHGAP24, ARHGAP25, ARHGAP26, ARHGAP27, ARHGAP28, ARHGAP29, ARHGAP29-AS1, ARHGAP31, ARHGAP31-AS1, ARHGAP32, ARHGAP33, ARHGAP36, ARHGAP4, ARHGAP40, ARHGAP42, ARHGAP44, ARHGAP45, ARHGAP5,
ARHGAP6, ARHGAP8, ARHGAP9, ARHGDIA, ARHGDIB, ARHGDIG, ARHGEF1, ARHGEF10, ARHGEF10L, ARHGEF11, ARHGEF12, ARHGEF16, ARHGEF17, ARHGEF17-AS1, ARHGEF18, ARHGEF19, ARHGEF2, ARHGEF2-AS2, ARHGEF25, ARHGEF26, ARHGEF26-AS1, ARHGEF28, ARHGEF3, ARHGEF3-AS1, ARHGEF33,
ARHGEF35, ARHGEF37, ARHGEF38, ARHGEF39, ARHGEF4, ARHGEF4-AS1, ARHGEF40, ARHGEF6, ARHGEF7, ARHGEF9, ARID1A, ARID1B, ARID2, ARID3A, ARID3B, ARID3C, ARID4A, ARID4B, ARID5A, ARID5B, ARIH1, ARIH2, ARIH2OS, ARK2C, ARK2N,
ARL1, ARL10, ARL11, ARL13B, ARL14, ARL14EP, ARL14EPL, ARL14EPP1, ARL15, ARL16, ARL17A, ARL17B, ARL2, ARL2-SNX15, ARL2BP, ARL3, ARL4A, ARL4C, ARL4D, ARL5A, ARL5AP3, ARL5B, ARL6, ARL6IP1, ARL6IP4,
ARL6IP5, ARL6IP6, ARL8A, ARL8B, ARLNC1, ARMC1, ARMC10, ARMC12, ARMC2, ARMC3, ARMC5, ARMC6, ARMC7, ARMC8, ARMC9, ARMCX2, ARMCX3, ARMCX4, ARMCX5, ARMCX5-GPRASP2, ARMCX6, ARMH1, ARMH3, ARMH4, ARNT,
ARNT2, ARNT2-DT, ARPC1A, ARPC1B, ARPC2, ARPC3, ARPC4, ARPC4-TTLL3, ARPC5, ARPC5L, ARPIN, ARPIN-AP3S2, ARPP19, ARPP21, ARPP21-AS1, ARRB1, ARRB2, ARRDC1, ARRDC1-AS1, ARRDC2, ARRDC3, ARRDC3-AS1, ARRDC4, ARSA, ARSB,
ARSD, ARSD-AS1, ARSG, ARSI, ARSJ, ARSK, ART5, ARTN, ARV1, ARVCF, ARX, AS3MT, ASAH1, ASAH2, ASAH2B, ASAP1, ASAP2, ASAP3, ASB1, ASB13, ASB15-AS1, ASB16, ASB16-AS1, ASB18, ASB2,
ASB4, ASB6, ASB7, ASB8, ASB9, ASCC1, ASCC2, ASCC3, ASCL1, ASF1A, ASF1B, ASGR1, ASGR2, ASH1L, ASH2L, ASIC1, ASIC2, ASL, ASMER1, ASNS, ASNSD1, ASNSP4, ASPH, ASPHD1, ASPHD2,
ASPM, ASPNAT, ASPSCR1, ASRGL1, ASS1, ASTE1, ASTILCS, ASTL, ASTN1, ASTN2, ASXL1, ASXL2, ASXL3, ATAD1, ATAD2, ATAD2B, ATAD3A, ATAD3B, ATAD5, ATAT1, ATE1, ATF1, ATF2, ATF3, ATF4,
ATF5, ATF6, ATF6-DT, ATF6B, ATF7, ATF7-AS1, ATF7-NPFF, ATF7IP, ATF7IP2, ATG10, ATG101, ATG12, ATG13, ATG14, ATG16L1, ATG16L2, ATG2A, ATG3, ATG4A, ATG4B, ATG4C, ATG4D, ATG5, ATG7, ATG9A,
ATG9B, ATIC, ATL1, ATL2, ATL3, ATM, ATMIN, ATN1, ATOH1, ATOH8, ATOSA, ATOSB, ATOSBP1, ATOX1, ATP10A, ATP10B, ATP10D, ATP11A, ATP11B, ATP11C, ATP12A, ATP13A1, ATP13A2, ATP13A3, ATP13A4,
ATP1A1, ATP1A1-AS1, ATP1A2, ATP1A3, ATP1B1, ATP1B2, ATP1B3, ATP23, ATP2A1, ATP2A1-AS1, ATP2A2, ATP2A3, ATP2B1, ATP2B1-AS1, ATP2B2, ATP2B4, ATP2C1, ATP2C2, ATP5F1A, ATP5F1B, ATP5F1C, ATP5F1D, ATP5F1E, ATP5IF1, ATP5MC1,
ATP5MC2, ATP5MC3, ATP5ME, ATP5MF, ATP5MF-PTCD1, ATP5MG, ATP5MJ, ATP5MK, ATP5PB, ATP5PBP8, ATP5PD, ATP5PF, ATP5PFP4, ATP5PO, ATP6AP1, ATP6AP1-DT, ATP6AP2, ATP6V0A1, ATP6V0A2, ATP6V0A4, ATP6V0B, ATP6V0C, ATP6V0CP3, ATP6V0D1, ATP6V0D1-DT,
ATP6V0D2, ATP6V0E1, ATP6V0E2, ATP6V0E2-AS1, ATP6V1A, ATP6V1B1-AS1, ATP6V1B2, ATP6V1C1, ATP6V1C2, ATP6V1D, ATP6V1E1, ATP6V1E2, ATP6V1F, ATP6V1G1, ATP6V1G1P2, ATP6V1G2, ATP6V1G2-DDX39B, ATP6V1H, ATP7A, ATP7B, ATP7BP1, ATP8A1, ATP8A2, ATP8B1, ATP8B1-AS1,
ATP8B2, ATP8B3, ATP8B4, ATP9A, ATP9B, ATPAF1, ATPAF2, ATPSCKMT, ATR, ATRAID, ATRN, ATRNL1, ATRX, ATXN1, ATXN10, ATXN1L, ATXN2, ATXN2-AS, ATXN2L, ATXN3, ATXN7, ATXN7L1, ATXN7L2, ATXN7L3, ATXN7L3B,
AUH, AUNIP, AUP1, AURKA, AURKAIP1, AURKB, AUTS2, AVEN, AVL9, AVPI1, AVPR1A, AVPR1B, AVPR1B-DT, AXDND1, AXIN1, AXIN2, AXL, AZGP1P2, AZI2, AZIN1, AZIN2, B2M, B3GALNT1, B3GALNT2, B3GALT4,
B3GALT5-AS1, B3GALT6, B3GALT9, B3GAT1, B3GAT3, B3GLCT, B3GNT2, B3GNT3, B3GNT4, B3GNT5, B3GNT7, B4GALNT1, B4GALNT2, B4GALNT3, B4GALNT4, B4GALT1, B4GALT1-AS1, B4GALT2, B4GALT3, B4GALT4, B4GALT5, B4GALT6, B4GALT7, B4GAT1, B4GAT1-DT,
B9D1, B9D2, BAALC, BABAM1, BABAM2, BACC1, BACE1, BACE2, BACH2, BAD, BAG1, BAG2, BAG3, BAG4, BAG5, BAG6, BAHCC1, BAHD1, BAIAP2, BAIAP2-DT, BAIAP2L1, BAIAP3, BAK1, BAMBI, BANF1,
BANK1, BANP, BAP1, BARD1, BARHL1, BARX2, BASP1, BASP1-AS1, BATF, BATF2, BATF3, BAX, BAZ1A, BAZ1A-AS1, BAZ1B, BAZ2A, BAZ2B, BBC3, BBIP1, BBLN, BBOF1, BBOX1, BBOX1-AS1, BBS1, BBS10,
BBS12, BBS2, BBS4, BBS5, BBS7, BBS7-DT, BBS9, BBX, BCAM, BCAN, BCAN-AS2, BCAP29, BCAP31, BCAR1, BCAR3, BCAR4, BCAS1, BCAS2, BCAS3, BCAS3-AS1, BCAS4, BCAT1, BCAT2, BCCIP, BCDIN3D,
BCDIN3D-AS1, BCKDHA, BCKDHB, BCKDK, BCL10, BCL11A, BCL11B, BCL2, BCL2A1, BCL2L1, BCL2L11, BCL2L12, BCL2L13, BCL2L2, BCL2L2-PABPN1, BCL3, BCL6, BCL6B, BCL7A, BCL7B, BCL7C, BCL9, BCL9L, BCLAF1, BCO1,
BCO2, BCOR, BCORL1, BCR, BCRP2, BCRP8, BCS1L, BCYRN1, BDH1, BDH2, BDKRB1, BDKRB2, BDNF, BDNF-AS, BDP1, BEAN1, BEAN1-AS1, BECN1, BEGAIN, BEND3, BEND4, BEND5, BEND6, BEND7, BEST1,
BEST3, BET1, BET1L, BEX2, BEX3, BEX4, BEX5, BFAR, BFSP1, BFSP2, BGLAP, BGLT3, BGN, BHLHA15, BHLHE22, BHLHE22-AS1, BHLHE40, BHLHE40-AS1, BHLHE41, BICC1, BICD1, BICD1-AS1, BICD2, BICDL1, BICDL2,
BICRA, BICRA-AS2, BICRAL, BID, BIK, BIN1, BIN2P2, BIN3, BIRC2, BIRC3, BIRC5, BIRC6, BIRC7, BIRC8, BIVM, BKGD, BLACAT1, BLACE, BLCAP, BLM, BLMH, BLNK, BLOC1S1, BLOC1S2, BLOC1S3,
BLOC1S4, BLOC1S5, BLOC1S5-TXNDC5, BLOC1S6, BLTP1, BLTP2, BLTP3A, BLTP3B, BLTP3B-DT, BLVRA, BLVRB, BLZF1, BMAL1, BMAL2, BMAL2-AS1, BMERB1, BMF, BMI1, BMP1, BMP2, BMP2K, BMP2K-DT, BMP3, BMP4, BMP6,
BMP7, BMP8A, BMP8B, BMPER, BMPR1A, BMPR1AP1, BMPR1B, BMPR2, BMS1, BMS1P1, BMS1P4, BMS1P4-AGAP5, BMX, BNC1, BNC2, BNC2-AS1, BNIP1, BNIP2, BNIP3, BNIP3L, BNIP3P23, BNIP3P38, BNIPL, BOC, BOD1,
BOD1L1, BOK, BOLA1, BOLA3, BOLA3-DT, BOLL, BOP1, BORA, BORCS5, BORCS7, BORCS8, BPGM, BPHL, BPI, BPIFB2, BPIFB4, BPIFB6, BPIFC, BPNT1, BPNT2, BPTF, BRAF, BRAP, BRAT1, BRCA1,
BRCA2, BRCC3, BRD1, BRD10, BRD2, BRD3, BRD3OS, BRD4, BRD7, BRD8, BRD9, BRD9P1, BRF1, BRF2, BRI3, BRI3BP, BRINP1, BRINP2, BRINP3, BRINP3-DT, BRIP1, BRIX1, BRK1, BRME1, BRMS1,
BRMS1L, BROX, BRPF1, BRPF3, BRSK1, BRSK2, BRWD1, BRWD3, BSCL2, BSDC1, BSG, BSN, BSN-DT, BSND, BSPRY, BSX, BTAF1, BTBD1, BTBD10, BTBD18, BTBD19, BTBD2, BTBD3, BTBD6, BTBD7,
BTBD8, BTBD9, BTC, BTD, BTF3, BTF3L4, BTG1, BTG2, BTG2-DT, BTG3, BTG3-AS1, BTK, BTLA, BTN2A1, BTN2A2, BTN2A3P, BTN3A2, BTN3A3, BTNL12P, BTNL8, BTNL9, BTRC, BUB1, BUB1B, BUB3,
BUD13, BUD13-DT, BUD23, BUD31, BX284668.6, BX322234.2, BX323046.1, BX470209.2, BX539320.1, BYSL, BZW1, BZW1-AS1, BZW2, C10orf143, C10orf53, C10orf55, C10orf67, C10orf67-AS1, C10orf71, C10orf88, C10orf88B, C10orf90, C10orf95, C10orf95-AS1, C11orf24,
C11orf52, C11orf58, C11orf65, C11orf68, C11orf71, C11orf87, C11orf91, C11orf96, C11orf97, C11orf98, C12orf42, C12orf43, C12orf57, C12orf60, C12orf75, C12orf75-AS1, C12orf76, C13orf46, C14orf119, C14orf132, C14orf180, C14orf93, C15orf40, C15orf61, C15orf62,
C16orf46, C16orf46-AS1, C16orf86, C16orf95, C16orf95-DT, C17orf100, C17orf113, C17orf114, C17orf58, C17orf67, C17orf75, C18orf32, C18orf54, C19orf12, C19orf25, C19orf33, C19orf38, C19orf44, C19orf47, C19orf48P, C19orf53, C19orf67, C19orf73, C19orf81, C1D,
C1GALT1, C1GALT1C1, C1GALT1C1L, C1orf105, C1orf116, C1orf122, C1orf159, C1orf174, C1orf198, C1orf21, C1orf21-DT, C1orf210, C1orf216, C1orf220, C1orf226, C1orf35, C1orf50, C1orf52, C1orf53, C1orf54, C1orf56, C1orf74, C1QBP, C1QL1, C1QL3,
C1QL4, C1QTNF1, C1QTNF1-AS1, C1QTNF2, C1QTNF3, C1QTNF6, C1QTNF7, C1R, C1RL, C1RL-AS1, C2, C20orf141, C20orf204, C20orf96, C21orf58, C21orf91, C22orf23, C22orf39, C22orf46P, C2CD2, C2CD2L, C2CD3, C2CD4A, C2CD4C, C2CD4D,
C2CD5, C2orf15, C2orf42, C2orf68, C2orf69, C2orf69P4, C2orf72, C2orf76, C2orf78, C2orf92, C3, C3AR1, C3orf18, C3orf38, C3orf52, C3orf62, C3orf70, C3orf80, C3P1, C4BPB, C4orf33, C4orf36, C4orf46, C4orf51, C4orf54,
C5AR1, C5orf15, C5orf22, C5orf24, C5orf34, C5orf46, C5orf47, C5orf52, C5orf58, C5orf63, C6, C6orf118, C6orf120, C6orf132, C6orf136, C6orf141, C6orf47, C6orf52, C6orf62, C6orf89, C7orf25, C7orf57, C7orf78, C8B, C8G,
C8orf17, C8orf33, C8orf34, C8orf34-AS1, C8orf44, C8orf48, C8orf58, C8orf74, C8orf76, C8orf82, C8orf88, C9, C9orf152, C9orf163, C9orf40, C9orf43, C9orf72, C9orf78, C9orf85, CA1, CA10, CA11, CA12, CA13, CA14,
CA2, CA3, CA5B, CA5BP1, CA7, CA8, CA9, CAAP1, CAB39, CAB39L, CABCOCO1, CABIN1, CABLES1, CABLES2, CABP1, CABP1-DT, CABP7, CABP7-DT, CABYR, CABYRP1, CACFD1, CACHD1, CACNA1A, CACNA1C-IT2, CACNA1D,
CACNA1G, CACNA1H, CACNA2D1, CACNA2D2, CACNA2D3, CACNA2D3-AS1, CACNA2D4, CACNB1, CACNB2, CACNB3, CACNB4, CACNG2, CACNG4, CACNG6, CACNG7, CACNG8, CACTIN, CACTIN-AS1, CACUL1, CACYBP, CAD, CADM1, CADM2, CADM3, CADM4,
CADPS, CADPS2, CAGE1, CALB1, CALB2, CALCOCO1, CALCOCO2, CALCR, CALD1, CALHM3, CALHM6, CALM1, CALM2, CALM3, CALR, CALR3, CALU, CALY, CAMK1, CAMK1D, CAMK1G, CAMK2A, CAMK2B, CAMK2D, CAMK2G,
CAMK2N1, CAMK2N2, CAMK4, CAMKK1, CAMKK2, CAMKMT, CAMLG, CAMP, CAMSAP1, CAMSAP2, CAMSAP3, CAMTA1, CAMTA2, CAND1, CANT1, CANX, CAP1, CAP1P2, CAP2, CAPG, CAPN1, CAPN1-AS1, CAPN10, CAPN10-DT, CAPN12,
CAPN13, CAPN14, CAPN15, CAPN2, CAPN5, CAPN7, CAPN8, CAPNS1, CAPRIN1, CAPRIN2, CAPS, CAPS2, CAPSL, CAPZA1, CAPZA2, CAPZB, CARD10, CARD14, CARD16, CARD19, CARD8, CARF, CARHSP1, CARHSP1-DT, CARM1,
CARMIL1, CARMIL2, CARMIL3, CARNMT1, CARNS1, CARS1, CARS2, CARTPT, CASC11, CASC16, CASC18, CASC2, CASC3, CASC8, CASC9, CASD1, CASK, CASKIN1, CASKIN2, CASP2, CASP3, CASP4, CASP6, CASP7, CASP8,
CASP8AP2, CASP9, CAST, CASTOR1, CASTOR2, CASTOR3P, CASZ1, CAT, CATIP, CATIP-AS1, CATSPER1, CATSPER2P1, CATSPERD, CATSPERE, CATSPERG, CATSPERQ, CAV1, CAV2, CAV2-DT, CAVIN2, CBARP, CBFA2T2, CBFA2T3, CBFB, CBL,
CBLB, CBLC, CBLL1, CBLL1-AS1, CBLN1, CBLN2, CBLN3, CBR1, CBR3, CBR3-AS1, CBR4, CBX1, CBX2, CBX3, CBX3P2, CBX4, CBX5, CBX6, CBX7, CBX8, CBY1, CC2D1A, CC2D1B, CC2D2A, CC2D2B,
CCAR1, CCAR2, CCBE1, CCDC102A, CCDC102B, CCDC106, CCDC107, CCDC110, CCDC112, CCDC116, CCDC117, CCDC12, CCDC120, CCDC121, CCDC122, CCDC124, CCDC125, CCDC126, CCDC127, CCDC13, CCDC134, CCDC136, CCDC137, CCDC138, CCDC14,
CCDC142, CCDC144CP, CCDC146, CCDC148, CCDC149, CCDC15, CCDC150, CCDC157, CCDC159, CCDC160, CCDC162P, CCDC163, CCDC167, CCDC169, CCDC169-SOHLH2, CCDC171, CCDC174, CCDC175, CCDC177, CCDC18, CCDC180, CCDC181, CCDC183, CCDC183-AS1, CCDC184,
CCDC186, CCDC190, CCDC191, CCDC192, CCDC194, CCDC196, CCDC198, CCDC22, CCDC24, CCDC25, CCDC28A, CCDC28A-AS1, CCDC28B, CCDC3, CCDC30, CCDC32, CCDC33, CCDC34, CCDC38, CCDC39-AS1, CCDC40, CCDC42, CCDC43, CCDC47, CCDC51,
CCDC57, CCDC59, CCDC6, CCDC61, CCDC62, CCDC66, CCDC68, CCDC69, CCDC7, CCDC70, CCDC71, CCDC71L, CCDC74A, CCDC74B, CCDC77, CCDC78, CCDC80, CCDC82, CCDC83, CCDC85A, CCDC85C, CCDC86, CCDC86P2, CCDC87, CCDC88A,
CCDC88B, CCDC88C, CCDC88C-DT, CCDC9, CCDC90B, CCDC91, CCDC92, CCDC92B, CCDC93, CCDC97, CCDC9B, CCHCR1, CCK, CCKBR, CCL2, CCL20, CCL24, CCL26, CCL27, CCL28, CCL3, CCL7, CCM2, CCM2L, CCN1,
CCN2, CCN3, CCN4, CCN5, CCNA1, CCNA2, CCNB1, CCNB1IP1, CCNB2, CCNB3, CCNC, CCND1, CCND2, CCND3, CCNDBP1, CCNE1, CCNE2, CCNF, CCNG1, CCNG2, CCNH, CCNI, CCNJ, CCNJL, CCNK,
CCNL1, CCNL2, CCNO, CCNO-DT, CCNQ, CCNT1, CCNT2, CCNY, CCNYL1, CCNYL2, CCP110, CCPG1, CCR1, CCR10, CCR3, CCR5AS, CCRL2, CCS, CCSAP, CCSER1, CCSER2, CCT2, CCT3, CCT4, CCT5,
CCT6A, CCT6B, CCT6P1, CCT6P3, CCT7, CCT8, CCZ1, CCZ1B, CCZ1P1, CD101, CD101-AS1, CD109, CD109-AS1, CD151, CD163, CD163L1, CD164, CD164L2, CD19, CD200, CD200R1, CD200R1L, CD22, CD24, CD244,
CD248, CD27-AS1, CD274, CD276, CD2AP, CD2BP2, CD300A, CD300E, CD300LD, CD300LG, CD302, CD320, CD33, CD34, CD37, CD40, CD44, CD46, CD46P1, CD47, CD53, CD55, CD58, CD59, CD6,
CD63, CD63-AS1, CD68, CD69, CD70, CD72, CD80, CD81, CD81-AS1, CD82, CD83, CD84, CD86, CD8A, CD9, CD93, CD96, CD99, CD99L2, CD99P1, CDA, CDADC1, CDAN1, CDC123, CDC14A,
CDC14B, CDC16, CDC20, CDC20-DT, CDC20B, CDC23, CDC25A, CDC25B, CDC25C, CDC26, CDC27, CDC34, CDC37, CDC37L1, CDC37L1-DT, CDC40, CDC42, CDC42BPA, CDC42BPB, CDC42BPG, CDC42EP1, CDC42EP2, CDC42EP3, CDC42EP4, CDC42EP5,
CDC42SE1, CDC42SE2, CDC45, CDC50A, CDC50B, CDC5L, CDC6, CDC7, CDC73, CDCA2, CDCA3, CDCA4, CDCA4P1, CDCA5, CDCA7, CDCA7L, CDCA8, CDCP1, CDCP2, CDH1, CDH10, CDH11, CDH12, CDH13-AS2, CDH15,
CDH16, CDH18, CDH19, CDH2, CDH22, CDH23, CDH23-AS1, CDH24, CDH26, CDH3, CDH3-AS1, CDH4, CDH5, CDH6, CDH7, CDH8, CDH8-AS1, CDHR2, CDHR3, CDIN1, CDIP1, CDIPT, CDIPTOSP, CDK1, CDK10,
CDK11A, CDK11B, CDK12, CDK13, CDK14, CDK15, CDK16, CDK17, CDK18, CDK19, CDK2, CDK20, CDK2AP1, CDK2AP2, CDK3, CDK4, CDK5, CDK5R1, CDK5R2, CDK5RAP1, CDK5RAP2, CDK5RAP3, CDK6, CDK6-AS1, CDK7,
CDK8, CDK9, CDKAL1, CDKL1, CDKL2, CDKL3, CDKL4, CDKL5, CDKN1A, CDKN1B, CDKN1C, CDKN2A, CDKN2AIP, CDKN2B, CDKN2B-AS1, CDKN2C, CDKN2D, CDKN3, CDNF, CDON, CDPF1, CDR2, CDR2-DT, CDR2L, CDRT15P3,
CDRT4, CDRT8, CDS1, CDS2, CDT1, CDV3, CDYL, CDYL-AS1, CDYL2, CEACAM1, CEACAM16-AS1, CEACAM19, CEACAM21, CEACAM22P, CEACAM7, CEACAMP10, CEBPA, CEBPA-DT, CEBPB, CEBPB-AS1, CEBPD, CEBPG, CEBPZ, CEBPZOS, CECR2,
CELA2B, CELF1, CELF2, CELF3, CELF4, CELF5, CELF6, CELSR1, CELSR2, CELSR3, CEMIP, CEMIP2, CEMP1, CENATAC, CEND1, CENPA, CENPB, CENPBD1P, CENPC, CENPE, CENPF, CENPH, CENPI, CENPK, CENPL,
CENPM, CENPN, CENPO, CENPP, CENPQ, CENPS, CENPS-CORT, CENPT, CENPU, CENPVL3, CENPW, CENPX, CEP104, CEP112, CEP120, CEP126, CEP128, CEP131, CEP135, CEP15, CEP152, CEP162, CEP164, CEP170, CEP170B,
CEP19, CEP192, CEP192P1, CEP20, CEP250, CEP290, CEP295, CEP350, CEP41, CEP43, CEP44, CEP55, CEP57, CEP57L1, CEP63, CEP68, CEP70, CEP72, CEP76, CEP78, CEP83, CEP83-DT, CEP85, CEP85L, CEP89,
CEP95, CEP97, CEPT1, CERCAM, CERK, CERKL, CEROX1, CERS1, CERS2, CERS4, CERS5, CERS6, CERT1, CES1, CES2, CES3, CES4A, CETN2, CETN3, CETN3-AS1, CFAP100, CFAP119, CFAP126, CFAP141, CFAP144,
CFAP161, CFAP184, CFAP184-OT1, CFAP20, CFAP206, CFAP20DC, CFAP20DC-AS1, CFAP210, CFAP221, CFAP251, CFAP263, CFAP276, CFAP298, CFAP298-TCP10L, CFAP300, CFAP36, CFAP410, CFAP418, CFAP418-AS1, CFAP43, CFAP44, CFAP45, CFAP46, CFAP47, CFAP52,
CFAP53, CFAP53P1, CFAP54, CFAP57, CFAP58, CFAP58-DT, CFAP61, CFAP65, CFAP65-AS1, CFAP68, CFAP69, CFAP70, CFAP73, CFAP74, CFAP77, CFAP90, CFAP91, CFAP92, CFAP95, CFAP95-DT, CFAP96, CFAP97, CFAP99, CFB, CFD,
CFDP1, CFL1, CFL1P1, CFL2, CFLAR, CFLAR-AS1, CFTR-AS1, CGAS, CGB7, CGGBP1, CGN, CGNL1, CGREF1, CGRRF1, CHAC1, CHAC2, CHADL, CHAF1A, CHAF1B, CHAMP1, CHAT, CHCHD1, CHCHD10, CHCHD2, CHCHD3,
CHCHD4, CHCHD5, CHCHD6, CHCHD7, CHCT1, CHD1, CHD1L, CHD2, CHD3, CHD4, CHD5, CHD6, CHD7, CHD8, CHD9, CHD9NB, CHDH, CHEK1, CHEK2, CHERP, CHFR, CHI3L2, CHIA, CHIC1, CHIC2,
CHID1, CHILL1, CHIT1, CHKA, CHKB, CHKB-CPT1B, CHKB-DT, CHLSN, CHM, CHML, CHMP1A, CHMP1B, CHMP1B2P, CHMP2A, CHMP2B, CHMP3, CHMP4A, CHMP4B, CHMP4C, CHMP5, CHMP6, CHMP7, CHN1, CHN2, CHODL,
CHORDC1, CHP1, CHP2, CHPF, CHPF2, CHPT1, CHRAC1, CHRD, CHRDL1, CHRM1, CHRM1-AS1, CHRM3, CHRM4, CHRNA1, CHRNA2, CHRNA3, CHRNA4, CHRNA5, CHRNA7, CHRNA9, CHRNB1, CHRNB2, CHRNB4, CHRNE, CHRNG,
CHROMR, CHST10, CHST11, CHST12, CHST13, CHST14, CHST15, CHST3, CHST4, CHST7, CHST8, CHST9, CHSY1, CHSY3, CHTF18, CHTF8, CHTOP, CHUK, CHURC1, CHURC1-FNTB, CIAO1, CIAO2A, CIAO2B, CIAO3, CIAPIN1,
CIART, CIB1, CIB2, CIB4, CIBAR1, CIBAR1-DT, CIC, CIDEA, CIDEB, CIDECP1, CIITA, CILK1, CILP, CILP2, CIMAP1B, CIMAP1C, CIMAP3, CIMIP2C, CIMIP5, CIMIP6, CINP, CIP2A, CIPC, CIRBP, CIRBP-AS1,
CIROZ, CIRSR, CISD1, CISD2, CISD3, CISH, CISTR, CIT, CITED1, CITED2, CITED4, CIZ1, CKAP2, CKAP2-DT, CKAP2L, CKAP2LP1, CKAP4, CKAP5, CKB, CKLF, CKLF-CMTM1, CKMT2, CKMT2-AS1, CKS1B, CKS2,
CLASP1, CLASP2, CLASRP, CLBA1, CLCA4, CLCC1, CLCF1, CLCN2, CLCN3, CLCN4, CLCN5, CLCN6, CLCN7, CLCNKA, CLDN1, CLDN10, CLDN11, CLDN12, CLDN14, CLDN14-AS1, CLDN16, CLDN18, CLDN2, CLDN23, CLDN3,
CLDN4, CLDN5, CLDN6, CLDN7, CLDN8, CLDND1, CLDND1-AS1, CLDND2, CLEC12B, CLEC14A, CLEC16A, CLEC2B, CLEC2D, CLEC3B, CLEC4G, CLEC4GP1, CLEC4OP, CLGN, CLHC1, CLIC1, CLIC3, CLIC4, CLIC5, CLIC6, CLINT1,
CLIP1, CLIP2, CLIP4, CLK1, CLK2, CLK3, CLK4, CLLU1, CLMB, CLMN, CLMP, CLN3, CLN5, CLN6, CLN8, CLN8-AS1, CLNK, CLNS1A, CLOCK, CLP1, CLPB, CLPP, CLPSL1, CLPSL2, CLPTM1,
CLPTM1L, CLPX, CLSPN, CLSTN1, CLSTN2, CLSTN3, CLTA, CLTB, CLTC, CLTCL1, CLTRN, CLU, CLUH, CLUHP3, CLUL1, CLVS1, CLXN, CLYBL, CMAHP, CMARR, CMAS, CMBL, CMC1, CMC2, CMC4,
CMIP, CMPK1, CMPK2, CMTM3, CMTM4, CMTM6, CMTM7, CMTM8, CMTR1, CMTR2, CNBD1, CNBD2, CNBP, CNDP2, CNEP1R1, CNGA1, CNGA4, CNGB1, CNGB3, CNIH1, CNIH2, CNIH3, CNIH3-AS2, CNIH4, CNKSR1,
CNKSR2, CNKSR3, CNN1, CNN2, CNN3, CNNM2, CNNM3, CNNM4, CNOT1, CNOT10, CNOT11, CNOT12, CNOT2, CNOT3, CNOT4, CNOT6, CNOT6L, CNOT7, CNOT8, CNOT9, CNP, CNPPD1, CNPY1, CNPY2, CNPY4,
CNR1, CNRIP1, CNST, CNTD1, CNTF, CNTFR, CNTLN, CNTN1, CNTN2, CNTN3, CNTN4, CNTN5, CNTNAP1, CNTNAP2, CNTNAP3, CNTNAP3B, CNTNAP3C, CNTNAP5, CNTNAP5-DT, CNTRL, CNTROB, COA1, COA3, COA4, COA5,
COA6, COA6-AS1, COA7, COA8, COASY, COBL, COBLL1, COCH, COG1, COG2, COG3, COG4, COG5, COG6, COG7, COG8, COIL, COL11A1, COL12A1, COL13A1, COL14A1, COL15A1, COL16A1, COL17A1, COL18A1,
COL19A1, COL1A1, COL1A2, COL21A1, COL22A1, COL23A1, COL24A1, COL25A1, COL25A1-DT, COL27A1, COL28A1, COL2A1, COL4A1, COL4A2, COL4A2-AS2, COL4A3, COL4A4, COL4A5, COL4A6, COL5A1, COL6A1, COL6A2, COL6A4P1, COL6A6, COL7A1,
COL8A1, COL8A2, COL9A2, COL9A3, COLCA1, COLEC10, COLEC11, COLGALT1, COLQ, COMMD1, COMMD10, COMMD2, COMMD3, COMMD3-BMI1, COMMD4, COMMD5, COMMD6, COMMD7, COMMD8, COMMD9, COMT, COMTD1, COP1, COPA, COPB1,
COPB2, COPB2-DT, COPE, COPG1, COPG2, COPRS, COPS2, COPS3, COPS4, COPS5, COPS6, COPS7A, COPS7B, COPS8, COPS8-DT, COPS9, COPZ1, COPZ2, COQ10A, COQ10B, COQ2, COQ3, COQ4, COQ5, COQ6,
COQ7, COQ7-DT, COQ8A, COQ8B, COQ9, CORIN, CORO1A, CORO1B, CORO1C, CORO2A, CORO2B, CORO6, CORO7, CORO7-PAM16, COSMOC, COTL1, COX10, COX10-DT, COX11, COX14, COX15, COX16, COX17, COX18, COX19,
COX20, COX4I1, COX5A, COX5B, COX6A1, COX6B1, COX6B1P6, COX6B2, COX6C, COX6CP14, COX6CP5, COX6CP7, COX7A2, COX7A2L, COX7B, COX7B2, COX7BP4, COX7C, COX8A, COXFA4, COXFA4L2, COXFA4L3, CP, CPA1, CPA2,
CPA3, CPA4, CPA6, CPAMD8, CPAP, CPB1, CPB2-AS1, CPD, CPE, CPEB1, CPEB1-AS1, CPEB2, CPEB2-DT, CPEB3, CPEB4, CPED1, CPLANE1, CPLANE2, CPLX1, CPM, CPNE1, CPNE2, CPNE3, CPNE4, CPNE5,
CPNE7, CPNE8, CPNE9, CPOX, CPPED1, CPQ, CPS1, CPSF1, CPSF2, CPSF3, CPSF4, CPSF6, CPSF7, CPT1A, CPT1B, CPT1C, CPT2, CPTP, CPVL, CPVL-AS1, CPZ, CR1L, CR2, CR392039.4, CR559946.1,
CRABP1, CRABP2, CRACD, CRACDL, CRACR2A, CRACR2B, CRADD, CRAMP1, CRAT, CRAT37, CRB1, CRB2, CRB3, CRBN, CRCP, CRCT1, CREB1, CREB3, CREB3L1, CREB3L2, CREB3L4, CREB5, CREBBP, CREBL2, CREBRF,
CREBZF, CREG1, CREG2, CRELD1, CRELD2, CREM, CRHR1, CRIM1, CRIM1-DT, CRIP1, CRIP2, CRIP3, CRIPT, CRISP3, CRISPLD1, CRISPLD2, CRK, CRKL, CRLF1, CRLF2, CRLF3, CRLS1, CRMP1, CRNKL1, CROCC2,
CROCCP2, CROCCP3, CROT, CRPP1, CRPPA, CRPPA-AS1, CRTAP, CRTC1, CRTC2, CRTC3, CRTC3-AS1, CRX, CRY1, CRY2, CRYAB, CRYBA2, CRYBB2, CRYBB2P1, CRYBG1, CRYBG2, CRYBG3, CRYGC, CRYGEP, CRYGGP, CRYGS,
CRYL1, CRYM, CRYZ, CRYZL1, CRYZL2P, CRYZL2P-SEC16B, CS, CSAD, CSAG1, CSAG4, CSDE1, CSE1L, CSE1L-DT, CSF1, CSF1R, CSF2, CSF2RA, CSF2RB, CSF3R, CSGALNACT1, CSGALNACT1-AS1, CSGALNACT2, CSGALNACT2-DT, CSH2, CSHL1,
CSK, CSKMT, CSMD1, CSMD2, CSMD3, CSNK1A1, CSNK1D, CSNK1E, CSNK1G1, CSNK1G2, CSNK1G3, CSNK2A1, CSNK2A2, CSNK2A3, CSNK2B, CSP2, CSPG4, CSPG5, CSPP1, CSRNP1, CSRNP2, CSRNP3, CSRP1, CSRP1-AS1, CSRP2,
CSRP3, CST3, CST6, CST7, CST9, CST9LP2, CSTB, CSTBP1, CSTF1, CSTF2, CSTF2T, CSTF3, CSTF3-DT, CSTPP1, CT62, CT66, CT69, CT70, CT75, CTAGE14P, CTB-1I21.1, CTB-30L5.1, CTBP1, CTBP1-AS, CTBP1-DT,
CTBP2, CTBS, CTC1, CTCF, CTDNEP1, CTDP1, CTDP1-DT, CTDSP1, CTDSP2, CTDSPL, CTDSPL2, CTF1, CTH, CTHRC1, CTIF, CTNNA1, CTNNA1-AS1, CTNNA2, CTNNA3, CTNNAL1, CTNNB1, CTNNBIP1, CTNNBL1, CTNND1, CTNND2,
CTNS, CTPS1, CTPS2, CTR9, CTRB1, CTSA, CTSB, CTSC, CTSD, CTSE, CTSF, CTSH, CTSL, CTSO, CTSS, CTSV, CTSZ, CTTN, CTTNBP2, CTTNBP2NL, CTU1, CTU2, CTXN1, CTXN2, CTXN3,
CU104787.1, CUEDC1, CUEDC2, CUL1, CUL2, CUL3, CUL4A, CUL4B, CUL5, CUL7, CUL9, CUTA, CUTALP, CUTC, CUX1, CUX2, CUZD1, CWC15, CWC22, CWC25, CWC27, CWF19L1, CWF19L2, CWH43, CXADR,
CXCL11, CXCL12, CXCL13, CXCL14, CXCL16, CXCL2, CXCL3, CXCL6, CXCL8, CXCR1, CXCR4, CXorf38, CXorf58, CXXC1, CXXC4, CXXC4-AS1, CXXC5, CXXC5-AS1, CYB561, CYB561A3, CYB561D1, CYB561D2, CYB5A, CYB5B, CYB5D1,
CYB5D2, CYB5R1, CYB5R2, CYB5R3, CYB5R4, CYB5R5, CYBA, CYBC1, CYBRD1, CYC1, CYCS, CYCSP2, CYCSP55, CYFIP1, CYFIP2, CYGB, CYLD, CYLD-AS1, CYP11A1, CYP19A1, CYP1A1, CYP1B1, CYP1B1-AS1, CYP20A1, CYP24A1,
CYP26A1, CYP26B1, CYP27A1, CYP27B1, CYP2AB1P, CYP2AC1P, CYP2B6, CYP2E1, CYP2J2, CYP2R1, CYP2S1, CYP2U1, CYP2W1, CYP39A1, CYP3A43, CYP3A5, CYP3A7, CYP46A1, CYP4B1, CYP4F22, CYP4F8, CYP4V2, CYP4X1, CYP4Z1, CYP4Z2P,
CYP51A1, CYP51A1-AS1, CYP7B1, CYREN, CYRIA, CYRIB, CYSRT1, CYSTM1, CYTH1, CYTH2, CYTH3, CYTH4, CYTIP, CYYR1-AS1, CZIB, CZIB-DT, D2HGDH, DAAM1, DAAM2, DAAM2-AS1, DAB1, DAB1-AS1, DAB2, DAB2IP, DACH1,
DACH2, DACT1, DACT2, DACT3, DACT3-AS1, DAD1, DAG1, DAGLA, DAGLB, DALRD3, DANCR, DAND5, DANT2, DAO, DAOA, DAP, DAP-DT, DAP3, DAPK1, DAPK2, DAPK3, DAPP1, DARS1, DARS1-AS1, DARS2,
DAW1, DAXX, DAZAP1, DAZAP2, DAZL, DBF4, DBF4B, DBI, DBIL5P, DBN1, DBNDD1, DBNDD2, DBNL, DBP, DBR1, DBT, DBX2, DCAF1, DCAF10, DCAF11, DCAF12, DCAF13, DCAF15, DCAF16, DCAF17,
DCAF4, DCAF5, DCAF6, DCAF7, DCAF8, DCAF8-DT, DCAKD, DCBLD1, DCBLD2, DCC, DCDC1, DCDC2, DCDC2B, DCHS2, DCK, DCLK1, DCLK2, DCLRE1A, DCLRE1B, DCLRE1C, DCP1A, DCP1B, DCP2, DCPH1, DCST1-AS1,
DCSTAMP, DCT, DCTD, DCTN1, DCTN2, DCTN3, DCTN4, DCTN5, DCTN6, DCTN6-DT, DCTPP1, DCUN1D1, DCUN1D2, DCUN1D3, DCUN1D4, DCUN1D5, DCXR, DCXR-DT, DDA1, DDAH1, DDAH2, DDB1, DDB2, DDC, DDC-AS1,
DDHD1, DDHD1-DT, DDHD2, DDI2, DDIAS, DDIT3, DDIT4, DDIT4-AS1, DDN, DDN-AS1, DDO, DDOST, DDR1, DDRGK1, DDX1, DDX10, DDX11, DDX11-AS1, DDX11L10, DDX11L17, DDX11L2, DDX11L5, DDX17, DDX18, DDX18P1,
DDX19A, DDX19A-DT, DDX19B, DDX21, DDX23, DDX24, DDX25, DDX27, DDX31, DDX39A, DDX39B, DDX39B-AS1, DDX39BP2, DDX3X, DDX3Y, DDX41, DDX42, DDX46, DDX47, DDX49, DDX5, DDX50, DDX51, DDX52, DDX54,
DDX55, DDX56, DDX59, DDX59-AS1, DDX6, DDX60, DDX60L, DEAF1, DECR1, DECR2, DEDD, DEDD2, DEF6, DEF8, DEFB1, DEFB110, DEFB113, DEFB115, DEFB116, DEFB118, DEFB121, DEFB132, DEFB135, DEGS1, DEGS2,
DEK, DELE1, DEMA1, DENND10, DENND11, DENND1A, DENND1B, DENND1C, DENND2A, DENND2B, DENND2C, DENND2D, DENND3, DENND3-AS1, DENND4A, DENND4B, DENND4C, DENND5A, DENND5B, DENND5B-AS1, DENND6A, DENND6A-DT, DENND6B, DENR, DEPDC1,
DEPDC1B, DEPDC4, DEPDC5, DEPDC7, DEPP1, DEPTOR, DERA, DERL1, DERL2, DERL3, DESI1, DESI2, DET1, DEUP1, DEXI, DFFA, DFFB, DGAT1, DGAT2, DGAT2-DT, DGCR2, DGCR5-1, DGCR6L, DGCR8, DGKA,
DGKB, DGKD, DGKE, DGKG, DGKH, DGKI, DGKK, DGKQ, DGKZ, DGLUCY, DGUOK, DGUOK-AS1, DHCR24, DHCR7, DHCR7-DT, DHDDS, DHDH, DHFR, DHFR2, DHH-AS1, DHODH, DHPS, DHRS1, DHRS11, DHRS12,
DHRS13, DHRS2, DHRS3, DHRS4, DHRS4-AS1, DHRS4L1, DHRS4L2, DHRS7, DHRS7B, DHRS9, DHTKD1, DHX15, DHX16, DHX29, DHX30, DHX32, DHX33, DHX34, DHX35, DHX36, DHX37, DHX38, DHX40, DHX57, DHX58,
DHX8, DHX9, DIABLO, DIAPH1, DIAPH1-AS1, DIAPH2, DIAPH2-AS1, DIAPH3, DICER1, DICER1-AS1, DIDO1, DIMT1, DIMT1P1, DIO1, DIO2, DIO2-AS1, DIO3, DIO3OS, DIP2A, DIP2B, DIP2C, DIPK1A, DIPK1B, DIPK1C, DIPK2A,
DIRAS2, DIRAS3, DIRC3, DIS3, DIS3L, DIS3L-AS1, DIS3L2, DISC1, DISP1, DISP2, DISP3, DIXDC1, DKC1, DKFZP434A062, DKK1, DKK2, DKK2-AS2, DKKL1, DLAT, DLC1, DLD, DLEU1-AS1, DLEU2, DLG1, DLG1-AS1,
DLG2, DLG3, DLG4, DLG5, DLGAP1, DLGAP1-AS3, DLGAP1-AS6, DLGAP3, DLGAP4, DLGAP4-AS1, DLGAP5, DLK2, DLL1, DLL3, DLL4, DLST, DLX1, DLX2, DLX2-DT, DLX3, DLX4, DLX5, DMAC2, DMAC2L, DMAP1,
DMBT1, DMBX1, DMC1, DMD, DMGDH, DMKN, DMPK, DMRT2, DMRT3, DMRTA1, DMRTC2, DMTF1, DMTF1-AS1, DMTN, DMWD, DMXL1, DMXL2, DNA2, DNAAF1, DNAAF10, DNAAF11, DNAAF19, DNAAF3, DNAAF4, DNAAF4-CCPG1
